SNARE interactions in vesicular transport
Mus musculus, miEAA, KEGG mature

microRNAs (50):
- mmu-miR-362-3p
- mmu-miR-149-5p
- mmu-miR-466i-3p
- mmu-miR-34c-5p
- mmu-miR-129-5p
- mmu-miR-1967
- mmu-miR-5099
- mmu-miR-760-5p
- mmu-miR-10b-5p
- mmu-miR-692
- mmu-miR-434-3p
- mmu-miR-466l-5p
- mmu-miR-124-3p
- mmu-miR-804
- mmu-miR-495-3p
- mmu-miR-136-5p
- mmu-miR-3089-5p
- mmu-miR-425-5p
- mmu-miR-139-5p
- mmu-miR-709
- mmu-miR-339-5p
- mmu-miR-665-3p
- mmu-miR-741-3p
- mmu-miR-340-5p
- mmu-miR-3082-5p
- mmu-miR-466i-5p
- mmu-miR-292a-5p
- mmu-miR-466d-5p
- mmu-miR-10a-5p
- mmu-let-7b-5p
- mmu-miR-9-5p
- mmu-miR-297a-5p
- mmu-miR-290a-5p
- mmu-miR-873a-5p
- mmu-miR-5135
- mmu-miR-1843a-5p
- mmu-miR-3078-5p
- mmu-miR-298-5p
- mmu-miR-181a-5p
- mmu-miR-742-3p
- mmu-miR-223-3p
- mmu-miR-1193-3p
- mmu-miR-758-3p
- mmu-miR-541-5p
- mmu-miR-324-3p
- mmu-miR-329-3p
- mmu-miR-466k
- mmu-miR-1195
- mmu-miR-3067-5p
- mmu-miR-1192
